Gene set: Cell Cycle Overiew
Species: Homo sapiens
Database: Enrichr library Elsevier Pathway Collection
Set type: genes taking part in a curated pathway
Resource: http://www.transgene.ru/disease-pathways/

Genes (107):
AKT1, ATM, ATR, AURKA, AURKB, BIRC5, BRCA1, BTRC, BUB1, BUB1B, BUB3, CCNA1, CCNA2, CCNB1, CCNB2, CCNB3, CCNC, CCND1, CCND2, CCND3, CCNE1, CCNE2, CCNH, CDC14A, CDC20,
CDC25A, CDC25B, CDC25C, CDC45, CDC6, CDC7, CDCA3, CDK1, CDK2, CDK4, CDK6, CDK7, CDK8, CDKN1A, CDKN1B, CDKN1C, CDKN2A, CDKN2B, CDKN2C, CDKN2D, CDT1, CENPA, CENPE, CHEK1, CHEK2,
CHFR, CLSPN, DBF4, ESPL1, FBXO5, FOS, FZR1, GADD45A, GADD45B, GADD45G, GMNN, GSK3B, H2AX, INCENP, JUN, LATS1, MAD1L1, MAD2L1, MAPK1, MAPK3, MAPRE1, MDM2, MED12, MED13, MNAT1,
MOB1B, MYC, NEK2, NET1, NPAT, NPM1, PLK1, PPP2CA, PPP3R1, PRKDC, PTTG1, RAD17, RB1, RPS6KB1, SFN, SKP2, SMAD2, SMAD3, SMAD4, TBP, TFDP1, TFDP2, TGFB1, TGFB2, TGFB3,
TGFBR1, TGFBR2, TP53, TTK, WEE1, XRCC6, ZBTB17
